GO term: positive regulation of sodium ion transport
Species: Saccharomyces cerevisiae S288C
Database: Gene Ontology annotations
Description: Any process that increases the frequency, rate or extent of the directed movement of sodium ions (Na+) into, out of or within a cell, or between cells, by means of some agent such as a transporter or pore.
Identifier: GO:0010765
Parent terms: is a regulation of sodium ion transport; is a positive regulation of monoatomic ion transport
Regulates: positively regulates sodium ion transport
Aspect: biological process
Evidence codes: IDA direct assay

Genes annotated directly (1):
- CRZ1 (DNA-binding transcription factor CRZ1): involved in, IDA PMID:11523797
